GO term: protein adenylylation
Species: Caenorhabditis elegans
Database: Gene Ontology annotations
Description: The addition of an adenylyl group (adenosine 5'-monophosphate; AMP) to a protein amino acid.
Identifier: GO:0018117
Synonyms: protein adenylation; protein amino acid adenylylation; protein AMPylation
Parent terms: is a protein nucleotidylation
Aspect: biological process
Evidence codes: IBA biological aspect of ancestor

Genes annotated directly (1):
- fic-1 (Protein adenylyltransferase fic-1): involved in, IBA
